autosomal dominant intellectual developmental disorder 45
Drosophila melanogaster, Alliance of Genome Resources disease annotations

An autosomal dominant intellectual developmental disorder that has material basis in heterozygous mutation in the CIC gene on chromosome 19q13.

Identifier: DOID:0080236
Synonyms: autosomal dominant mental retardation 45; CIC-RELATED CONDITION; INTELLECTUAL DISABILITY, AUTOSOMAL DOMINANT 45; MRD45
Parent terms: is a autosomal dominant intellectual developmental disorder
Evidence codes: IEA electronic annotation

Associated genes (1):
- cic (capicua): implicated via orthology, IEA based on CIC (Hsa)
